Organism: Homo sapiens
Source: Harmonizome dataset TargetScan Predicted Conserved microRNA Targets
Set type: microRNA
Association: target gene-microRNA associations predicted using conserved miRNA seed sequences
Measurement: association by computational motif search

Genes (178):
TMEM41A, PDZK1IP1, CCL22, ARB2A, THBS3, SLC20A2, H3C11, SRM, SYCN, GLP1R, SUFU, NRSN2, ENC1, AP2M1, CLTB, WWC1, HDDC3, ARHGEF39, NNAT, PKIA, PER1, RNPEPL1, MAP1LC3A, GRHL2, TSPAN3,
RNF43, PDAP1, UBE2R2, KLHL3, GRIK3, DOLPP1, ST6GALNAC6, OSBP2, MRAS, AK1, BAP1, MYRF, CYP4F22, TRPM2, CACNA2D2, ARK2C, GNAI2, AMBRA1, HNRNPUL1, CELSR2, SMIM3, CADM3, PA2G4, GLIPR2, ADISSP,
FOXP4, SLCO2A1, ATP8B2, CNBP, SNED1, SRF, NACC1, PRR14L, STIMATE, ATXN7L3, SELENON, MYO1D, RASAL2, FAM222B, RASL10B, ENGASE, SHANK3, GDF11, DLGAP4, AP2A1, APOOL, GORASP1, CNTN2, STK24, PEX16,
STK32B, USF2, ZNF580, CDC42SE1, SMARCC2, ACHE, SYP, DVL3, G3BP2, CRTC2, TMEM120B, NFATC4, NTN1, EFNA3, CTSA, BACH2, CORO2B, SMG6, VGF, ZBTB7B, AGAP2, HOXC10, SYVN1, TRIQK, MYBL2,
SLC2A4, CSF1, CYTH2, TEF, FBRS, SOX12, PBX2, SSC4D, ELFN2, TRIOBP, CTSF, TRIM41, URM1, COXFA4L2, RAD23A, DYRK1B, PDE1B, RAB5B, CASP2, NFAM1, KAT7, RGS14, PITPNM2, RIMS4, CAMTA2,
SCRT1, KDM6B, ZNRF1, MARK2, GK5, CPLX2, ZNF385A, THTPA, ERF, CREBZF, JPH2, CLEC2L, SLC35E2A, SLC24A4, CARM1, RGMA, BICDL1, ELK1, MPRIP, TNRC6B, ZNF787, CALM1, ADAMTS4, KLK9, VPS37D,
DAGLA, NBEAL2, CYB5R5, LIMD2, HIF3A, ZMAT3, ATG13, MARK4, UTP25, IER5L, SMARCD1, NAV1, DDX6, FMNL3, CUX1, HIC2, SLC12A4, CENPO, SNPH, ZNF609, FOSL2, LBH, BAZ2A, TSHZ2, MGAT3,
CBX5, ANKRD52, BMF

Gene list: hsa-miR-3184
Link: http://www.targetscan.org/cgi-bin/targetscan/vert_70/targetscan.cgi?mirg=hsa-miR-3184
